Organism: Homo sapiens
Source: ChEA3 tissue library, innate immunity
Content: genes co-expressed with the factor in samples of this tissue

Co-expressed genes (299):
DLGAP4, AC139712.2, TBKBP1, SIK3, KCNH4, RBPMS2, SLC30A3, HNRNPH1P1, PCDH1, CLCA4, OTUD7B, SELENON, ACP3, CPNE6, CRABP2, VIT, CLCA3P, TMEM63B, COL11A2, GJB6, CARMIL3, ATP2B3, GABRA4, VSTM2L, MECP2,
STAC2, CAPN11, CCL5, DLX3, MYH14, CDKN2A, MLXIPL, BMP1, DYNLRB1, TIE1, KRT76, TCF7L2, MAP7, SSC5D, ACVR1B, SYP, DPP3P2, DNAJC5G, PLAGL2, CKMT1B, TMPRSS11D, ANKRD66, KRT3, MTATP6P1, ARHGEF2,
ATXN7L2, ERG, HEATR9, ANKRD13B, TAFA3, CDKN2B, OR7E94P, BCORL1, CCDC174, NUDT4, BCL9L, CFAP58, FRY, HMX3, KRT78, CDK16, ELMO2, RFLNB, DOT1L, LGI3, ZC3H4, XKRX, MAML2, SLC25A3P1, OR2D3,
NEURL3, MPL, MTND6P4, HUWE1, LONRF2, PPP1R10, ITGA6, TIPE3, DUXAP9, OTUD5, APOC4-APOC2, CNOT3, ADCY4, UBE2Z, MOGAT2, ZNF213, MED15, FZR1, LRRC28, TJAP1, KRT77, SERTAD2, FBXO32, C22orf42, CRTC2,
ZC3H12A, SPATA2, LRRFIP2, SLC25A39P1, AK1, PDE1B, SPDYE16, PRAME, MTF1, MT-ND6, HHLA2, EPHA10, KCTD13, EP400, TRIM54, MTCYBP23, TUBG1P, GSK3A, PRR14, PRDM8, CCNK, SLCO3A1, RP11-486B10.4, PLEKHA1, SZRD1,
ANKS6, MGRN1, MARK3, PMS2CL, AQP7P1, USP42, SUPT6H, RPLP0P2, TBC1D22B, DVL3, ATXN7L1, BMP6, HIVEP3, RELA, MAMLD1, MBD1, GJB2, FMNL3, TNIP1, RALGAPA2, FKRP, SBSN, ZNF547, RP11-622O11.5, SETD1B,
CTD-2535P7.1, RP11-925D8.3, CCDC182, RBM22, FOXO3, USP35, MUC1, C2orf92, ARAP3, TAF10, PML, MMAA, HPN, MB21D2, GPR156, PROKR2, FAM193A, NFKB2, DCP1A, RHBDF2, GMEB2, NHSL3, ZNRF1, LMLN, ADM,
PHLDB1, AC019185.2, GPR137, TBC1D10B, WBP4, OVOL1, JARID2, GOSR1, SCAF4, C9orf152, CDK9, IL1RN, DOCK5, OPTN, MLLT6, HIVEP2, OR10A5, SOCS3, TRAF3IP2, RP11-206L10.2, SRCAP, TGFB1, B4GALT5, DGAT2, BAZ2A,
CSRNP2, AKAP8L, NXF3, LRG1, RP11-26C10.1, PLS1, SLC22A1, SLC9A8, ICAM1, KRT1, HES4, CHMP4B, MT-ND4, IL19, CFAP44, XIRP1, FCRLB, FAM157A, SPEN, CYP2A7, ETV3L, ANKLE2, KMT2B, RP11-560B16.5, SCN1B,
UNK, RP11-541E12.1, LHX2, RNF122, ACTN2, MOV10, RP1-317E23.6, DUSP16, NECTIN2, BRD1, EHD1, SECISBP2L, TAB3, ZMIZ2, GPRC5A, CTD-3088G3.8, RIPK1, BICRA, DNAJB6, GNRHR2P1, TMEM54, DDA1, TRIM66, ASTL, TRIP10,
AMPD3, BRD4, ELK1, CIC, PPP1R18, AQP9, PNPLA7, CFAP99, MTND2P28, HPCA, POLR2J3, CDC42BPG, SMTN, TICAM1, GALNT12, KMO, UBAP1L, SMG9, TRAF1, SOD2, OR7E38P, PRPF3, HPD, ADORA2A, DTX2P1,
PTP4A3, GTF3C1, RPL17P19, SLAMF7, FBRS, IL15RA, ZNF444, ZHX2, FIZ1, IGSF10, ZNF804A, RP11-274B21.2, ABTB2, RP11-1070B7.1, FOXP4, CFLAR, RAB40C, PLK3, PHF12, C3, RP11-807E13.2, TNFSF14, MTND5P32, PNRC1

Transcription factor: ZFHX2 (zinc finger homeobox 2)
